Organism: Homo sapiens
Source: DSigDB
Evidence: kinase inhibitor profiling, Roche panel

Targets (1):
- CLK4 (CDC like kinase 4): Ki 3.16228 nM

Compound: Kinome_1752
